# complement receptor activity

Organism: Canis lupus familiaris
Source: Gene Ontology annotations
Aspect: molecular function
Evidence codes: IBA biological aspect of ancestor; IEA electronic annotation

Combining with any component or product of the complement cascade and transmitting the signal from one side of the membrane to the other to initiate a change in cell activity.

Genes annotated directly: enables, IEA (5):
C3AR1 C5AR1 C5AR2 CMKLR2 PTGDR2

Genes annotated directly: enables, IBA; IEA (4):
- CMKLR1 (chemerin chemokine-like receptor 1)
- FPR2 (formyl peptide receptor 2)
- GPR33 (G protein-coupled receptor 33)
- LTB4R (leukotriene B4 receptor)

Identifier: GO:0004875
Parent terms: is a transmembrane signaling receptor activity; is a immune receptor activity
Child terms with annotated genes: complement component C3a receptor activity (1); complement component C5a receptor activity (3)
